Organism: Homo sapiens
Source: Harmonizome dataset DisGeNET Gene-Disease Associations
Set type: disease
Association: gene-disease associations curated from genetic association studies
Measurement: genetic association by data aggregation from genome-wide association and other genetic association studies

Genes (19):
- ALDH18A1 (aldehyde dehydrogenase 18 family member A1)
- ALDH5A1 (aldehyde dehydrogenase 5 family member A1)
- ARSG (arylsulfatase G)
- ARX (aristaless related homeobox)
- ATXN3 (ataxin 3)
- BDNF (brain derived neurotrophic factor)
- DRD5 (dopamine receptor D5)
- GCH1 (GTP cyclohydrolase 1)
- GLRA1 (glycine receptor alpha 1)
- GNAL (G protein subunit alpha L)
- KMT2B (lysine methyltransferase 2B)
- MAPT (microtubule associated protein tau)
- PLA2G6 (phospholipase A2 group VI)
- PRKCG (protein kinase C gamma)
- PRKRA (protein activator of interferon induced protein kinase EIF2AK2)
- TH (tyrosine hydroxylase)
- THAP1 (THAP domain containing 1)
- TIMM8A (translocase of inner mitochondrial membrane 8A)
- TOR1A (torsin family 1 member A)

Gene set: Focal Dystonia
A dystonia that is localized to a specific part of the body. (Human Disease Ontology, DOID_0050836)
Link: https://www.disgenet.org/browser/0/1/0/C0743332
